Relations of Homo sapiens MDFI in MSigDB transcription factor motif sets, through Pathway Commons

MDFI has its expression controlled by ELF2; JUN; MAZ; NFE2; NFE2L2; SOX9; TFCP2; ZEB1.